intrauterine growth restriction-congenital multiple café-au-lait macules-increased sister chromatid exchange syndrome
Homo sapiens, GenCC gene-disease validity submissions

Identifier: MONDO:0034991

Genes (2):
- RMI2 (RecQ mediated genome instability 2): supportive (autosomal recessive, Orphanet) PMID:27977684
- TOP3A (DNA topoisomerase III alpha): supportive (autosomal recessive, Orphanet) PMID:30057030
